# plasmacytoid dendritic cell chemotaxis

Organism: Mus musculus
Source: Gene Ontology annotations
Aspect: biological process
Evidence codes: IMP mutant phenotype

The movement of a plasmacytoid dendritic cell in response to an external stimulus.

Genes annotated directly (1):
- Slamf9 (SLAM family member 9): acts upstream of or within, IMP PMID:31346085

Identifier: GO:0002410
Parent terms: is a dendritic cell chemotaxis
